microRNA set: cell wall mannoprotein biosynthetic process (GO:0000032)
Species: Homo sapiens
Database: miEAA, GO Annotations indirect mature

microRNAs (12):
- hsa-miR-1247-3p
- hsa-miR-148b-3p
- hsa-miR-193b-3p
- hsa-miR-328-3p
- hsa-miR-34b-3p
- hsa-miR-3614-5p
- hsa-miR-4422
- hsa-miR-4722-5p
- hsa-miR-4768-3p
- hsa-miR-6165
- hsa-miR-6500-3p
- hsa-miR-6835-3p
